Organism: Mus musculus (genes given as human orthologs)
Source: Harmonizome dataset Allen Brain Atlas Adult Mouse Brain Tissue Gene Expression Profiles (part 1 of 2)
Set type: tissue
Association: gene-tissue associations by differential expression of gene across tissues
Measurement: gene expression by in situ hybridization

High expression (1869):
IGLON5, RSPH6A, CPPED1, BOLA3, GSTM2, ST8SIA6, GCM2, PPP1R15B, TATDN2, CTBP2, TCF20, PITPNM3, FNDC10, GPBAR1, TBL1X, CDCA5, KCNK10, GPR142, NPPC, CCDC33, PLA2G4D, KIF13B, LYPLA2, STK10, ZC3H12A,
CBFA2T3, TERT, DDX31, WRAP53, ZNF717, SUCNR1, HEY1, CMKLR1, TKT, ZHX3, FKRP, CYP4A22, CSE1L, PCDHGA5, HOXC13, SP7, DELE1, ZFP82, IBTK, FAM167A, FSD2, CTNNA2, AMBRA1, POU5F1, SSH2,
ZNF488, RBFA, ERMARD, OSBP, MITD1, RCVRN, NFE2, RAB19, ANKRD42, SOX30, LMNB2, SERTAD2, PCDHGA4, ANKRD52, LYAR, SEC14L2, MFSD11, GPR33, DRC5, NUMBL, PCCB, LMX1A, ECM2, ALG3, CREB3L4,
ZNF169, SUSD6, TUSC2, IRF2BP1, CEP95, CTRB2, DZIP3, ARAP3, ASAH2, CD37, PIWIL1, LRRC32, TEX13A, PRX, SOS1, TRMO, RAPGEF4, SOS2, MYADM, FUNDC2, CPN2, RIC1, USP24, GIMAP4, INPP5B,
MED12, MINDY2, MARCHF4, XCR1, SH2D1B, PEX10, PSEN2, FAP, DTD2, ZNF219, RHBDD1, SOWAHB, CYP2C8, MS4A13, PIGV, SLC9A5, NHS, HEYL, CGA, ZSWIM8, MORC2, SPRY4, UCMA, MYOG, CELSR1,
THAP11, GAMT, ISY1-RAB43, C19orf67, HOXC5, TMEM234, ZC3H4, C1QTNF7, PLA2G5, RBM20, MNAT1, DMC1, ELMOD2, HIC1, RHOJ, MAST2, GCM1, LNX2, ITCH, MEN1, TLR8, ARL11, SOX14, RBPJ, FOXP3,
STOM, DGKK, RHBDF1, TAS2R14, MAMDC2, SNRK, ZNF316, OLR1, ADAMTSL1, LARP6, FKBP5, RUBCN, PRKX, TGIF2, ZNF641, CCDC171, KLHL3, STRC, LOC390937, ZIC2, AIFM3, AGER, PCDHGB4, ZNHIT6, TMEM174,
PDX1, FUT1, ETV4, FANCG, GID8, TARM1, HEG1, MYBL2, AOAH, SFXN4, COX11, SLC25A42, MSH5, MIDN, CHST4, PAG1, CD6, ZMAT2, SYVN1, SIK2, NXPH3, CABP5, PLAG1, SLC25A16, DNAJC12,
MYO3B, MPP7, XKR5, SMAGP, SCNN1A, UBR7, GOPC, ROMO1, ADGRF2P, SIKE1, ZNF319, FOXA2, APEX2, ZNF560, ZAN, SAMD8, LIMD1, PHF8, MON1A, CYP20A1, MED10, P2RY13, XYLB, ZNF710, FOXH1,
ENDOV, MESP2, PYGO2, KDM5C, ZBTB4, TMEM205, TIGD5, MZB1, CCL3L3, SPATA21, NFATC4, CCDC70, CRTC1, CNPY1, CXXC5, GFY, MED22, TFAP2D, IZUMO1R, NCKAP5, EPG5, ARHGEF5, TMEM170A, TREH, COX6B2,
SAMD4B, SPEM2, TMEM230, SLC35D4, AKT2, SPC24, RPRD1B, ANKRD40, HOXB9, TAF3, FAM117A, FOXF2, TBX10, ZCCHC4, TMEM145, WARS1, FOSL1, ZC3H12B, KHSRP, NABP2, SPATA31G1, ADAM10, ZNF646, RNF25, GATA4,
HOXD3, SRCAP, BDKRB1, CFAP184, GMIP, POU2AF2, PDE11A, TMEM154, CBX6, FOXD3, SYNPO, DBX2, SH3BP1, HOXD1, PM20D1, TOGARAM2, TOR3A, A4GNT, MUC6, PTPRB, PXK, MYOD1, POU2F1, XKR8, APOOL,
CD226, ARFRP1, ASXL2, PTAFR, UBE2L3, ZNF3, PTCHD1, TAF6, ZMPSTE24, EMC10, TMEM100, CIPC, CDC42EP1, STK32B, TRPT1, SSU72, LHFPL1, RYK, MEI1, TBXT, AVEN, SVOPL, BORA, FBXW8, TMEM245,
NKAIN1, SLC25A17, PIK3R3, SP6, ARHGAP33, RINT1, TTC28, VPS33A, FNBP1, STMN2, FGF6, DIMT1, CNTFR, PTGIS, CNKSR3, OPA3, BRPF1, BOC, CXCR6, WWC2, ABCA8, ESRP1, KPNB1, SSC5D, ADAMTS12,
CXCR5, CPAP, DNASE2B, PRSS33, CNNM4, SDR9C7, ZNF593, SNX17, RPA2, EXOC7, GFM2, TRPC7, MAF1, PELP1, RASAL3, IL25, PPP1R10, PARP6, RAB4A, SLC12A7, SH2D4B, TACC3, ZFP36L1, GOLGA1, LPAR4,
AMER3, TMEM225, ETS1, PSORS1C2, SEPTIN3, SSH1, ZHX2, TAF1C, ARID4B, FOXO4, CCDC169, ZIC4, SAXO5, TMC5, FOXO3, MAGEB1, MPV17L2, TMA7, SNAI1, AARD, PRRG2, INSIG2, BLK, IL2RB, C9orf78,
ZNF865, NFE2L3, SFTPA1, GAL3ST3, POMC, LPCAT3, LRRC2, KRT40, A1CF, VAX2, CATSPER1, KY, CD68, PLEKHG5, BCL6, CD40, LRRC52, KDM7A, TNXB, ZBTB46, TAS2R40, HTRA2, MEAF6, MTMR9, NHERF1,
PROKR1, WSCD2, AFG3L2, CIMIP2B, DENND10, ZDHHC13, CDKN1B, MFAP1, OR51B6, PCDHGB6, PRSS22, CRTC2, PYGO1, DNM3, RNF182, LOC728763, CTF1, IFNGR1, LCLAT1, ORC4, LMX1B, SOX6, TREML1, HPS4, HIPK1,
ABCA6, CNOT3, ST8SIA2, SPATA32, PRICKLE3, PCDHGA7, OAZ3, SMIM24, OR4M1, INSM1, NRTN, ACR, CCR6, KIF16B, APAF1, ALG10, CIB4, CD248, MAZ, TRIM3, FMO4, DUSP9, WIPF1, RASGRP4, G6PC2,
KRT84, PTPRN2, PWWP2A, NUMB, HECTD4, MARCHF10, ZMAT5, SPHKAP, ARK2N, SHPRH, ALOX5AP, PYCR1, MMP25, ZC3HAV1, TCOF1, CHRND, STAT6, ZCCHC8, TMEM91, C1orf116, PNPLA3, NAGA, TSPAN9, TIMM44, ADISSP,
LCOR, ZBTB22, H1-0, KIRREL1, WDR82, SETD2, SPTBN1, CPTP, PROSER1, H2AJ, GALR3, CD151, ASTL, LPAR2, CDT1, SMARCC2, CCNI, FKBP8, PTGIR, RAB5B, UIMC1, SMTNL2, PLCH2, ATN1, COA4,
IL22RA1, RAB43, YPEL2, TNIP3, RBM15B, RBM47, SUZ12, SCAMP2, MYCT1, USP35, LSMEM1, E2F7, GABRA6, LY6G6C, FGD2, LALBA, TMC7, SULT1C3, LCP1, RTEL1, SPAM1, SIGMAR1, ZNF608, AMELY, SMG7,
JPH4, WIPI1, GPN2, SHANK2, SYNE2, PPP2R1B, COL4A6, TNFRSF1A, PIWIL2, TXNL4B, POLR1B, ERVFRD-1, MAPKAPK2, GRIK2, ZNF598, ENTPD2, VPS9D1, CYBB, MORC4, PES1, LCN2, KCNK18, PPM1D, CNIH4, CCDC97,
PLCZ1, OXGR1, SPATS2, PROK2, PCGF1, POLR2E, MAX, ZNF428, CPSF7, IAPP, MLEC, RCOR2, DYNLRB2, SAMD7, TEK, NAA50, CLPSL2, CCNK, EMCN, ICOS, TMEM109, EPB41L1, TAS1R1, SEPTIN2, COL27A1,
SPEM1, EPC1, CITED2, ATF5, HSD17B14, TEAD1, GNA12, GPR20, ZFP28, BTG1, LOC100130301, SEC16A, SNAI2, CCDC63, OTOG, SAPCD2, C1QTNF9B, TMEM121B, LY6G5C, CCR5, RIMS1, TMEM120A, PNPLA1, SMC1B, PTDSS2,
PAK2, PTPN9, CILK1, SERPINB9, SH3RF2, PLPP6, ZNF526, PLSCR4, PODNL1, PITPNM1, CDH15, ZDHHC6, ABL1, POU3F4, SP2, TMEM37, PRPF38B, DGKD, IP6K2, SMC6, KPNA6, ZNF282, SLC34A2, AADACL4, MTUS1,
PCDHGA8, DIDO1, RHBDF2, PPFIA1, CD79A, NCAPD2, NCOA2, PLCB4, RGMA, C15orf61, MMP24, TP53I11, ASRGL1, LILRB3, HTR4, IL16, WDSUB1, RSPO4, RGL3, LYPLA1, GATA6, CNOT4, ATXN7, GPR137C, XAB2,
UTS2R, OOEP, SDCBP2, VGLL1, PRELP, FADS1, GDNF, SAXO2, MLXIP, SLC36A3, LURAP1, PRR15, SCN11A, LIM2, TSPEAR, RUNDC3B, NPM2, DMRT1, PSMD10, IL17RD, JPH1, SLC10A7, FBXL21P, OFD1, KLHL41,
CDHR5, SLC25A44, CHD7, UTP18, PROP1, CLCA1, MRPS5, PLA2G2F, SLC13A4, SLC16A11, LGALS9B, PRAG1, DOCK5, CACTIN, TAS1R2, CCDC28B, EXO5, MICAL3, UBL5, SKI, TRIL, PCF11, IL13, ARMH3, FAHD1,
SRRT, KIF23, GP1BA, ATP1B2, WRN, PRKAA2, ACER2, B2M, USP28, TAS2R39, MREG, UCP2, TIE1, VASN, CBLN3, ISX, ELK3, TNPO3, DUSP29, GGN, FAM217A, RNF43, MEX3A, CCDC9, FUT4,
AUNIP, CPM, NXNL1, ADGRA2, POLD4, C12orf42, UPF1, ATL2, TTYH3, ASIC1, MYL1, ETFRF1, PSPC1, TRIML1, PSCA, BATF2, ARRB1, RADIL, CEP295NL, SLC12A5, ARHGEF12, PPM1J, CD300A, ANXA6, ASB2,
LGR5, TMEM177, ERC1, TGFBR2, GPR160, OR4D6, TBX3, SKA1, NFIC, ADCK2, RBL2, TFB1M, RPP25L, SCNN1B, STAP2, MRPL58, G6PC3, APOA2, FKBP14, PDP2, ARHGAP31, SF3A1, DLX5, MED16, STAG1,
RHOD, TRIR, POU2AF3, CDK5R2, SLC25A30, ATXN7L1, TMC8, FAM162B, NFIA, MTHFD1L, ZDHHC5, DUSP4, SOFU1, FARP1, RTTN, SOX9, ZP1, TIPE2, OR11L1, BCAT2, ZC3H3, ADGRF3, UBTD1, ADAM2, MAPKAPK3,
PAGR1, PRR23A, GAPT, ELAVL3, FERRY3, HTR5A, DUSP5, HOXD8, ROR2, SNX24, GCKR, ALS2, CA5B, KLF5, FXYD1, C8orf76, GARIN5B, LUM, ZER1, CXCR1, TSTD1, CARD19, RPS6KB2, CORO2B, CD28,
PRAM1, PXMP2, TNFSF12, PCED1A, LUZP2, GPR15, ARFGAP1, CARD6, NOBOX, HOXB1, SH3GL1, DAB2IP, ZBTB42, ARK2C, LTF, PCDHGC3, KCTD18, GUCA1B, BMAL1, SHISA2, PER2, EFNA1, ASTN2, GPRC5C, ARMCX6,
EHMT2, FHIP1B, THAP2, PJVK, EPHB2, GJD4, PURB, SLC26A6, PCDHGB7, AAAS, CDC37, CIRSR, ALKBH4, COA5, CYSLTR1, ERLIN2, NOL10, E2F2, ZP3, SERPINA5, PI16, PRKAG3, CCL2, THOC2, GALNT11,
ADPRHL1, KRABD3, ZMIZ1, ELOC, CASS4, LRIF1, UPK2, MAN2A2, CABP4, KCNT1, NAPEPLD, SPAG1, RPS6KA1, KRTAP13-2, TRIM56, CBLB, GATA3, ESS2, NANP, SRGAP2, LCORL, RHOBTB3, NREP, GIPR, STX1B,
ARHGEF19, RBM8A, ZC3H8, SLC35D2, DMRT3, YAE1, SLC22A6, IGF2BP2, SLC25A19, DPF3, TICRR, CD200R1L, SPHK2, JMJD8, RMND1, NFIX, PCBD2, TPST2, DAO, INTU, SYNRG, POU2F3, ARHGAP21, PPP1R13B, COMMD7,
SPTA1, JARID2, NOL11, KCTD12, GNG13, SELPLG, MFRP, GRM4, STRA6, C20orf173, RBM15, SOST, TMEM39B, PRDM9, MAP3K12, RTL4, VANGL2, DNAL4, GRXCR2, NPC2, KCTD21, F9, LIN7A, TBC1D7, ARHGEF17,
MTCH2, SHANK3, FBXO46, ZWILCH, ETV1, ADPRM, TSLIG3A, ZNF280B, SYNPO2L, CELF4, CCND1, ENPEP, FGL2, CDH1, ITIH5, B3GNT2, NEUROD1, BARHL2, MLLT1, PDIA4, CFLAR, KLF4, PIRT, SIGLEC10, MMS19,
INTS1, SLC22A8, GLS2, CCR9, PHLDB1, MCCC2, USP36, CABLES1, IL6, RBP1, CA4, CPN1, ASPH, SPATC1, KCNJ9, HHEX, GINS4, ZRANB1, MFSD2A, GNPNAT1, CUL3, KCTD14, FAAP20, PBX2, SLC1A6,
PLXNB2, ACKR5, MPG, LAMB3, FABP2, KDM8, GTF2E2, GRB7, RS1, KLRB1, BOP1, DDAH2, CCNG2, CHERP, DYNLT1, DHX33, NDP, EHD4, CRHR1, ARSB, IRGM, SPATA3, PGCKA1, PCDH10, DEPDC5,
MOB3A, TRIM71, NRROS, VMAC, SLC22A25, GOSR1, SLC25A20, PUM2, MYRIP, PLA2G2E, ITFG2, CRTAP, MEX3D, CAMKK2, DHDH, ANKUB1, ST3GAL2, PIM1, DCAF12, CAB39L, ERBB3, ADGRG4, JMJD1C, TDRD3, COL9A1,
PNISR, ROM1, SLC35C1, BCAR1, SLC5A6, LRRC39, MMP14, IL21R, FGD3, CYYR1, HSPA12B, RPRD2, ELMO3, MST1R, C1orf198, CIMAP1D, NEIL3, SMARCD1, SHH, ATG4C, EXPH5, CXCL10, C8orf82, VSIG4, NCOA3,
NPNT, KRT23, PATL1, DPF2, MANBAL, ADGRA3, SYNE1, GRID2, TSPAN33, CHRDL1, DHRS4, TXLNB, MUTYH, SLC2A5, BRD2, STK17B, MRPS22, OLFML1, PIK3AP1, HSPB6, PFKFB4, GDF9, MYCL, OTUD7B, MAP7D3,
SCYL3, QRFP, SYNDIG1L, SLC17A5, GZMH, LGR6, KNDC1, CHEK2, DNAJB13, MDK, MAP7D1, SLCO4A1, TRPV4, PAX1, MYBPC1, TAF4B, TMEM95, TOP3B, AUP1, ANKRD26, HILPDA, CAND2, BHLHA9, OCLN, WDR36,
SIX2, NPAS3, PCMTD2, ADGRE1, METAP1D, DAZ2, LPXN, GDF10, KLHL30, XRCC1, VPS37D, MRPL55, SLC20A2, MPIG6B, FBXL19, ACER1, RHOG, TGFB3, SMIM1, CLEC11A, PGGT1B, HEPH, TPK1, ERO1B, TICAM2,
TTLL3, HOOK2, AXL, HYCC1, SLC2A10, PCP2, LXN, FASTKD5, FAM107A, GTF3C4, LGI4, CFAP206, TMEM44, TNFRSF17, TFAP2B, TNK1, NME3, CFAP298, CA7, GARIN1B, IQGAP3, SNRNP200, DHTKD1, SYNDIG1, KBTBD11,
FBXO16, RUSC1, VWA5B1, PIGF, MYO10, NGDN, CBLN1, SKIDA1, TM6SF1, TMEM232, ABCG1, FAM110D, ILF2, GRIN2C, ZNF445, CDC42EP4, PTPRR, CCDC106, CCR8, KMT2C, DMRTC2, NCK1, DBI, NXNL2, UBA7,
CALHM2, ANKAR, C11orf97, GARIN2, POLR3E, INHA, MEF2D, CHN2, TMEM186, C1orf115, SMG1, MRGPRX3, DTNA, ATP4A, H2BC10, CLEC16A, CTDSP1, TRMT5, CCHCR1, PTPN22, GOLGA7B, TRIM25, POLE2, EHBP1, NEUROD2,
TEX261, SLC22A4, ZNF474, GDF2, FLVCR1, MEF2B, IWS1, JMJD6, UGT2B10, PRR29, BBS7, LOC81691, CASR, CDC42BPA, ATP2A3, STK11, EHD2, PAX9, IL12B, MAB21L2, HR, VARS2, CORIN, PLCB3, MTSS1,
KCNK4, PRR32, ATOX1, VWDE, WDR41, DVL1, TAS2R7, TAS2R38, NOTCH2, ESPL1, SNRNP40, RIMS3, PPM1M, TMEM42, ABTB1, ODF2, KCTD15, CRTAM, ZNF687, C5orf52, RASSF2, UBN2, MYOM2, ABHD16A, ARHGAP26,
FBXO27, PCLAF, ZDHHC18, KIT, EGLN2, FAM107B, SHPK, HOXA7, CASQ2, ASB5, IGSF21, TNMD, CNRIP1, FIGNL1, CDC42BPB, CHST14, KYNU, TEX44, MIA3, TRMT9B, CCR3, AGBL5, GIGYF2, CCDC59, ABT1,
COQ10A, TTLL5, GPR132, SRM, CEP20, TOB1, LOC646862, MTCL1, CNKSR2, MFSD2B, TLCD4, PTPRZ1, GJA5, RDH11, IRGC, ACY3, CKAP2, HOPX, CD177, C1orf21, WDR46, BRF1, HORMAD2, HERPUD2, SMC3,
ABLIM1, NKTR, EFEMP2, KCNC1, A2M, ZFP69, FOXR2, LSM2, GPR152, HEY2, GYPC, RRP1B, SPRYD4, TTLL4, CHAD, PRRG1, VPS13B, PRDM16, ALPL, GPR63, LOC100507656, ZC3H18, TTR, MDFIC, SCYL2,
HBEGF, SLC35B3, CLRN1, RELN, PPP6R2, HAUS8, SMOX, SLC26A2, YIPF4, ZNG1A, MIDEAS, OPRD1, LAG3, RXRB, RNF19B, HIF3A, LZIC, CDIN1, UNC119B, PAXBP1, EFHB, RIMKLA, TLX3, WFDC5, ACTR6,
GRK2, ECD, THEM4, KRT82, SLC44A3, MYO9B, HIPK2, LHX5, ARFIP1, C6orf136, SLC1A3, CINP, LHX1, ITPRIPL2, RAB39A, NR2E3, TCF23, TMTC2, RALY, SYBU, KIF3B, CIZ1, PLEKHO2, PGM5, SLC9A3,
OR1N2, TDRD9, ARMC7, IL24, TFE3, VAMP3, ARAP1, PPP1R3A, STYK1, INPP5E, GPR119, L3MBTL3, ZIC1, GCC2, DARS2, AGFG2, H1-8, TJP2, CSNK2B, SMARCD2, PSD2, HSF2, TRPC3, ZNF12, VAMP8,
FOXP4, PHLDB2, REX1BD, SLC41A3, ZFP42, USPL1, DAB1, COL22A1, NUAK2, PATZ1, ACOT2, ZC3H6, TMBIM1, GPC6, DACH1, PHACTR3, PCSK6, BRD10, TMEM108, TMT1B, RAI2, SEC61A1, BID, CA14, HAND1,
RANBP10, ANO9, CEP76, RPL3L, SRRM4, TBX4, GPR149, SLC28A1, ARHGEF37, NXT2, SERPINA7, CREG1, BTLA, ACKR4, COMMD3-BMI1, SNED1, RFTN2, LAMTOR1, LRRC26, ZBTB35, DNAJC19, EPN3, TONSL, SH3D19, SPATA13,
ATP10B, WASF2, ORMDL3, PDE5A, INPP1, NFYA, SOD3, FOSB, C10orf62, IL21, NOC2L, SELL, GRAP, ACTN4, GLDC, HTRA3, CEP72, TBPL1, TCIM, LARP1, UPK3B, WNT3, CCL20, RAB4B, MRC2,
CDC20, CCDC85A, RASA3, TIMP4, RIPOR2, ARHGAP5, FCGR1A, PLEKHO1, LFNG, NBR1, TAX1BP3, C8B, PHC2, FZD4, PLXDC1, SEBOX, CFAP74, HS3ST1, BCL2L2, UNK, SLC12A4, RGS3, LCAT, SRMS, RPGRIP1,
TLE3, TKFC, PLA2G2D, CBLL1, SGMS2, SYNGAP1, C5orf47, RAPGEFL1, CYTL1, TMEM63C, PIK3R6, PLK5, SLC31A1, GGH, BCL9L, GORASP2, WASF3, KRT76, ABRAXAS1, FSHR, PAX6, HOMER3, SLC5A3, PIEZO2, YIPF6,
SPRY1, COL18A1, HOXB5, VAMP7, PTGER4, XKR7, SLC7A8, NAT8B, ZNF202, LPP, KIRREL3, IRF7, INPP4A, STRN3, FANCA, SSTR5, KRT28, PEPD, TMEM181, GJB2, F5, HEPACAM2, OTOA, C6orf141, FRS2,
POLR3GL, GSKIP, MCRS1, CTSG, RPH3AL, SRL, GNAT3, PLEKHD1, SNAPC4, CCPG1, SAMD10, ELOVL4, EEF1D, ACTR1B, PIGA, CADM3, NAV2, RAD21, TPRG1L, MNMIP1, ZBTB24, EFS, PAQR6, TMCO4, CPXCR1,
H4C16, DDX5, C1QL2, P2RX4, GNAQ, GYS1, C8A, SPTB, CDH26, PALM, LMBR1L, SAA1, PRIMPOL, VIM, SMARCE1, NAIF1, UPK1A, PICALM, HSPA14, MYBBP1A, DNAJB11, TAX1BP1, BZW2, CLIC6, ACMSD,
PRMT2IP, SLC4A4, MAST3, C10orf53, JPT2, SPRY3, DIPK2A, SLC24A5, C3orf70, POMT1, NMNAT1, OPTC, USP10, EDF1, LAMB2, ZNF595, IGFBP6, TEX38, PPARD, WFDC1, ERLEC1, SNRNP27, SRSF2, PRSS45P, HDAC8,
ROBO4, CNTF, MPP3, CDHR1, PIEZO1, GSAP, HIVEP2, BACC1, CACNA1S, BRPF3, B3GNT5, LTBR, EMC7, KL, OMA1, ZMYM4, LTB4R, CALB2, KICS2, GLI1, XIRP1, SDC4, LRRD1, ALKBH1, RABEP2,
ELOF1, ANKDD1B, ESAM, TBC1D4, ASGR1, F2RL3, SH3PXD2A, OBSCN, MTUS2, DIRAS2, GALNT13, MYBPC3, KCNK13, CFAP65, PRXL2C, TBCD, URM1, LIN9, TMEM247, KANK2, GSTM5, GM2A, SETD1A, TMEM213, CPLANE2,
SLC25A18, EIF2B4, SFRP4, REC8, HIF1A, XRCC6, PAFAH2, EIF4E3, SSTR3, HMGCS2, TADA2A, DRG1, PLTP, AQR, KLK8, UBL7, PEX13, CASP7, ZNF583, RAMAC, ELL, CALML5, PREP, APOA4, PRPS2,
RAD9A, C19orf47, NFIL3, MTA1, CCDC83, SCN1B, ACSS3, MCEE, PLA2G10, AQP1, SCUBE3, ETV6, DVL2, ANKS4B, GARRE1, KLK3, RASEF, MELTF, PASK, EDAR, NUP153, MYOF, TLL1, KAZALD1, OAF,
OSTN, LMAN2L, DSC1, REL, MRPS23, PAPSS2, GAREM2, ATP4B, RAB3D, APPL2, FCER1A, LGR4, KRT26, SCN10A, NOTCH1, GPAM, SLC25A23, GNMT, PTAR1, NAALAD2, PTCHD4, OTOP1, RPS6KA5, SYCE1, ACTR5,
FSTL4, RAD17, MCM5, PRSS23, TRIM29, PDGFB, SLC34A3, ZNF385B, ATP6V0D2, TMEM89, CLDN8, RPSA, IL1R2, PEX11G, MYBPH, NRAS, CCL13, NTN4, HHIPL2, NUMA1, ALDH2, THYN1, PSD4, NMU, AIF1L,
MADD, GPR37L1, FBN1, HOXA3, RBMX, ASPN, POLE4, PCDHGA11, RAMP2, SELENON, SLC35D1, OIT3, NCKAP1L, PPP1R16B, ABHD3, IRX6, FZD7, CNTD1, CCDC177, KMT2E, HABP4, NSUN5, SORCS3, PAPPA2, PCDHGA9,
KLHL31, MRPS25, SVIL, TBXAS1, AQP4, UTRN, PLAGL1, DNAJA4, MTSS2, SDS, GLDN, SPATA18, LRRC58, CYP2C18, MUCL3, BAZ1A, DOK2, NLRP10, TMCC2

Low expression (2355):
CPA4, TRIM50, ACP7, KEAP1, SUMO1, RNF168, BAK1, TTC27, NHLH1, TRA2B, ICA1L, HINT2, EIF3D, LTA4H, MB, ABCD1, EMC8, RPL27A, WDR45, BLVRA, USP14, HSPBP1, CPSF2, ZNF511, ATP5MF,
DPYSL2, GTPBP4, MED11, TPPP, EPB41L2, ATP6V1H, SERPINA12, ANAPC2, FAM171B, CHRNA2, ANKRD11, ATPAF2, EXOC1, ERH, AMPH, GMPR, PSMA7, MYCBP2, LNPK, LRRC7, BTRC, NOL6, AKAP11, PCDHA4, CHN1,
CCT6A, HSPH1, RAN, PAM, SECISBP2L, FGF12, RPL23, CACNB3, PSMD1, ARHGAP27, ABHD8, AMOTL1, CTIF, TTC7A, RPS8, ZMYND15, TFR2, RPS16, ARF5, ZFP64, CRYGD, TRAK2, RPS18, TGFB1, L1CAM,
RFX1, LMLN, HAO2, CHP1, RACK1, ANKRA2, OPRL1, COX19, CCL17, SLC1A4, OBI1, AFAP1L1, MRM3, SIT1, LYPD6, PRMT1, WDR11, GK2, CDK9, NENF, GNL1, VPS26C, GOLT1B, SUB1, CLCN2,
LRRC15, HMGB4, BICD2, SGCZ, PPM1G, SACK1B, HSPA13, FEN1, ZSCAN21, RPS20, THAP4, SLX9, ALDH5A1, SRD5A1, CCDC159, UBE2O, CLASP2, ANKRD10, FZD10, GPAA1, NTPCR, COPZ1, PANK4, INTS10, MTFP1,
SHOC2, VWA2, PHEX, SLC2A3, PTBP1, ABHD14A, STX7, TCEAL6, PCSK2, TACR2, SNAPIN, CSMD3, UNC13A, SLC35F5, DDHD1, TFPI2, SLIRP, TMEM127, NICN1, IPO4, MOCS2, RHOB, PSMC6, RMDN1, ZNF689,
RAB6A, SACM1L, NUP98, NKAPD1, NFKB2, ALOX15, PTCD2, CHIC2, GABRA2, ACRBP, KLHL36, CFAP20, FCRL5, THSD7B, TGDS, ATG5, UBA3, LRFN2, PFDN4, BPGM, AK2, COG3, NETO1, SPIN1, DMTN,
SNAPC5, CHMP1A, FAM169A, LONP1, RXFP2, PTDSS1, JAM3, RRN3, SUPT16H, RAB2A, LOC100505478, PCDHA1, PLEKHA2, PLEKHA3, FECH, SBF2, DCLRE1C, UBE2N, MMP1, TMEM64, ANAPC7, TTLL1, DCSTAMP, RAB26, RND2,
ALG5, DHX57, CALCB, TBC1D14, LY6H, ATP9A, CACNA1B, GYS2, DUSP7, LRRC10, SLC35B1, LENG9, HES7, FGGY, BPI, C1GALT1C1, NUP205, FAM3C, PIM2, SPATA33, TSPAN17, MAPK8IP3, LRIG3, ALKBH6, MYLK3,
GPR101, KIAA0753, OR6F1, UGDH, GHRHR, NSUN3, NSD2, GPAT4, DNAJB9, MTX2, ZCCHC7, ZC3H11D, IGDCC3, RPL37A, CAB39, DPYSL5, WDR81, NIPAL3, FBXO31, ATF7, CDC5L, BRCA2, BRINP3, MOB1A, FGFRL1

Gene list: Paraflocculus
.[MP]. (Uber Anatomy Ontology, UBERON_0005351)
